# aspirin-induced respiratory disease

Organism: Rattus norvegicus
Source: Rat Genome Database disease ontology annotations
Evidence codes: ISO sequence orthology

An intrinsic asthma that is characterized by severe and prolonged airway obstruction after the ingestion of aspirin or other non-steroidal anti-inflammatory drugs.

Genes annotated directly (26):
- Cysltr1 (cysteinyl leukotriene receptor 1): ISO from CTD PMID:16502481; ISO PMID:17641958
- Ltc4s (leukotriene C4 synthase): ISO from CTD PMID:10970818; ISO PMID:10970818; ISO PMID:9393345; 1 more
- Hspa1b (heat shock protein family A (Hsp70) member 1B): susceptibility, ISO PMID:23392055; ISO PMID:31131755
- Ccr3 (C-C motif chemokine receptor 3): ISO PMID:20022477; ISO from CTD PMID:20485159
- Postn (periostin): ISO from CTD PMID:18391768
- Hspa1a (heat shock protein family A (Hsp70) member 1A): susceptibility, ISO PMID:23392055; ISO PMID:31131755
- Ms4a2 (membrane spanning 4-domains A2): ISO from CTD PMID:16502481
- RT1-Db1 (RT1 class II, locus Db1): susceptibility, ISO PMID:25975240
- Ptgdr2 (prostaglandin D2 receptor 2): ISO PMID:19796209; ISO from CTD PMID:20485159
- Tbx21 (T-box transcription factor 21): ISO from CTD PMID:16502481; ISO from ClinVar PMID:25741868 | susceptibility, ISO PMID:15806396
- Cysltr2 (cysteinyl leukotriene receptor 2): ISO PMID:15970796; ISO from CTD PMID:16502481
- RT1-Bb (RT1 class II, locus Bb): susceptibility, ISO PMID:25975240
- Spink5 (serine peptidase inhibitor, Kazal type 5): ISO PMID:22570283
- Fancc (FA complementation group C): ISO PMID:21670957
- Tbxa2r (thromboxane A2 receptor): ISO from CTD PMID:16502481; ISO PMID:17496729 | susceptibility, ISO PMID:15898979
- Ptgs2 (prostaglandin-endoperoxide synthase 2): ISO from CTD PMID:16502481; ISO PMID:9487340
- Ptger4 (prostaglandin E receptor 4): ISO PMID:17496729; ISO PMID:26747755
- Cacng6 (calcium voltage-gated channel auxiliary subunit gamma 6): susceptibility, ISO PMID:20860846
- Ptgir (prostaglandin I2 receptor): ISO PMID:17496729; ISO from CTD PMID:20485159
- RT1-Ba (RT1 class II, locus Ba): susceptibility, ISO PMID:25975240
- Alox5 (arachidonate 5-lipoxygenase): ISO PMID:14749922
- Ptger3 (prostaglandin E receptor 3): ISO PMID:17496729; ISO PMID:20587336
- Il4 (interleukin 4): susceptibility, ISO PMID:20921925
- RT1-Hb-ps1 (RT1 class II, locus Hb, pseudogene 1): ISO from CTD PMID:16502481
- Ptger2 (prostaglandin E receptor 2): ISO from ClinVar; ISO PMID:15496426; ISO from CTD PMID:16502481; 4 more
- Tap2 (transporter 2, ATP binding cassette subfamily B member): ISO PMID:21796142

Shown not to apply (4):
- Ptger2 : no association, ISO PMID:17496729; ISO PMID:20587336
- Ptger3 : no association, ISO PMID:20587336
- Ptgfr (prostaglandin F receptor): no association, ISO PMID:17496729
- Ptgdr (prostaglandin D2 receptor): no association, ISO PMID:17496729

Further genes annotated to more specific terms (1):
- Nos2 (nitric oxide synthase 2)

Identifier: DOID:0080822
Synonyms: AERD; aspirin exacerbated respiratory disease; aspirin-induced asthma; Aspirin Induced Asthmas; Aspirin Induced Asthma Syndrome; Aspirin-Induced Asthma Syndromes
Parent terms: is a drug allergy; is a intrinsic asthma
Child terms with annotated genes: asthma, nasal polyps, and aspirin intolerance (4)
